Smoking
Homo sapiens, Harmonizome dataset dbGAP Gene-Trait Associations

Set type: trait
Association: gene-trait associations curated from genetic association studies
Measurement: genetic association by data aggregation from genome-wide association and other genetic association studies

Genes (12):
CHRNA3 EGLN2 BDNF BBX TRPC5 ZNF92 CABLES1 ZNF93 CYP2B6 ZNF138 ACTN1 CAMKK1
